# Familial Wilms tumor 2

Organism: Homo sapiens
Source: Enrichr library Rare Diseases AutoRIF ARCHS4 Predictions
Set type: genes associated with a disease
Resource: https://amp.pharm.mssm.edu/geneshot/

Genes (200):
ABCC1, ABCD1, ACIN1, AKT1, AKT1S1, ANAPC2, ANKRD52, ANXA11, AP5B1, AP5Z1, APH1A, ARAP1, ARHGAP31, ARHGEF11, ARHGEF2, ATG2A, ATP13A3, ATXN1L, ATXN2L, ATXN7L3, B4GALT5, BAG6, BCL3, BCL9L, BLTP2,
CCDC71, CDC42BPB, CEBPB, CHMP4B, CHPF2, CIC, CLCN7, CMTR1, CSNK1G2, CTDSP2, CTSZ, DCAF15, DHX38, DNM2, DOT1L, DVL3, EHBP1L1, EHD1, EIF4G1, ELF4, ELL, EML3, ERF, FAM120A, FBRS,
FLII, FLNA, FOSL2, FURIN, GAA, GAK, GANAB, GNAI2, GNB2, GNS, GRAMD1A, GRINA, GRN, HELZ2, HMGXB3, HNRNPUL1, IER3, IGF2R, INF2, INPPL1, INTS1, ISY1-RAB43, KDM2A, KDM5C, KHNYN,
KLF13, KLF16, KMT2B, LAMP1, LASP1, LENG8, LRP10, MAFG, MAFK, MAN2B1, MAP3K3, MAPKAPK2, MED15, MED25, MGAT1, MGAT4B, MGRN1, MINK1, MLLT6, MOGS, MVP, MYH9, MYO9B, NAGLU, NCOR2,
NDST1, NFKB2, NIBAN2, NOP9, NOTCH2, NPLOC4, NUCB1, OGFR, PACS1, PACSIN2, PBX2, PCNX3, PFKFB3, PHRF1, PIEZO1, PIM3, PKD1P1, PLEKHM2, PLXNB2, PLXND1, PNPLA6, PPARD, PPP1R12C, PPP6R1, PRRC2A,
PTPN1, PTPN23, PXN, RAB35, RAB5C, RAPGEF1, RELB, REXO1, RNF19B, RP11-958N24.1, RPTOR, SBF1, SBNO2, SCAF1, SDF4, SEC16A, SEC61A1, SEPTIN9, SLC12A4, SLC38A10, SLC4A2, SMG5, SNX9, SPSB1, SRC,
SRCAP, SRRM2, STAT6, STK40, STRN4, SUN2, SUPT6H, SUSD6, SYMPK, SZRD1, TAOK2, TATDN2, TBC1D2B, TBC1D9B, TEP1, TFE3, TGFB1, TGOLN2, TICAM1, TLN1, TMBIM1, TMEM127, TMEM259, TMEM63B, TNFAIP2,
TNIP1, TNS3, TOM1, TPCN1, TRAPPC10, TRAPPC14, TRIM25, TRIP12, UBE2Z, UPF1, USP19, VASP, WDR1, WDR81, WDTC1, XAB2, ZC3H12A, ZC3H7B, ZDHHC5, ZNF316, ZNF592, ZNF710, ZNF865, ZSWIM8, ZYX
